positive regulation of plasminogen activation
Bos taurus, Gene Ontology annotations

Any process that increases the rate, frequency or extent of plasminogen activation. Plasminogen activation is the process in which plasminogen is processed to plasmin.

Identifier: GO:0010756
Parent terms: is a regulation of plasminogen activation; is a positive regulation of protein processing
Regulates: positively regulates plasminogen activation
Aspect: biological process
Evidence codes: IBA biological aspect of ancestor; IEA electronic annotation; IMP mutant phenotype; ISS sequence or structural similarity

Genes annotated directly (3):
- ANXA2 (annexin A2): involved in, IBA
- CLEC3B (C-type lectin domain family 3 member B): involved in, ISS
- TNF (tumor necrosis factor): involved in, IMP (occurs in neutrophil) PMID:19638263

Genes annotated directly: involved in, IEA (4):
MELTF, PLGRKT, F12, S100A10
